GO term: regulation of mitotic cell cycle
Species: Saccharomyces cerevisiae S288C
Database: Gene Ontology annotations
Description: Any process that modulates the rate or extent of progress through the mitotic cell cycle.
Identifier: GO:0007346
Synonyms: mitotic cell cycle modulation; mitotic cell cycle regulation; modulation of mitotic cell cycle progression; regulation of mitotic cell cycle progression; regulation of progression through mitotic cell cycle
Parent terms: is a regulation of cell cycle
Regulates: regulates mitotic cell cycle
Child terms with annotated genes: regulation of mitotic nuclear division (40); negative regulation of mitotic cell cycle (90); positive regulation of mitotic cell cycle (48); regulation of mitotic cell cycle phase transition (123); regulation of mitotic cell cycle DNA replication (7); regulation of mitotic spindle checkpoint (10); regulation of mitotic DNA damage checkpoint (8)
Aspect: biological process
Evidence codes: IBA biological aspect of ancestor; IGI genetic interaction; IMP mutant phenotype; NAS non-traceable author statement

Genes annotated directly (27):
- CDC34 (SCF E2 ubiquitin-protein ligase catalytic subunit CDC34): involved in, NAS PMID:12150908
- PPQ1 (protein-serine/threonine phosphatase): involved in, IBA
- APC2 (anaphase promoting complex subunit 2): involved in, NAS PMID:16481473
- GLC7 (type 1 serine/threonine-protein phosphatase catalytic subunit GLC7): involved in, IMP PMID:23418575; IBA
- CDC27 (anaphase promoting complex subunit CDC27): involved in, NAS PMID:16481473
- MET30 (ubiquitin-binding SDF ubiquitin ligase complex subunit MET30): involved in, NAS PMID:12150908
- SWM1 (Swm1p): involved in, NAS PMID:16481473
- APC11 (anaphase promoting complex subunit 11): involved in, NAS PMID:16481473
- MET32 (Met32p): involved in, IGI with MET30 PMID:18308733; IMP PMID:18308733
- DOC1 (anaphase promoting complex subunit DOC1): involved in, NAS PMID:16481473
- RIM15 (protein kinase RIM15): involved in, IBA
- APC4 (anaphase promoting complex subunit 4): involved in, NAS PMID:16481473
- APC1 (anaphase promoting complex subunit 1): involved in, NAS PMID:16481473
- SKP1 (SCF ubiquitin ligase subunit SKP1): involved in, NAS PMID:12150908
- SRM1 (Ran guanyl-nucleotide exchange factor): involved in, IBA
- CKS1 (cyclin-dependent protein kinase regulatory subunit CKS1): involved in, IMP PMID:2664468; IMP PMID:8491379
- CDC16 (anaphase promoting complex subunit CDC16): involved in, NAS PMID:16481473
- APC5 (anaphase promoting complex subunit 5): involved in, NAS PMID:16481473
- CDC20 (ubiquitin-protein transferase activating protein CDC20): involved in, NAS PMID:16481473
- APC9 (anaphase promoting complex subunit 9): involved in, NAS PMID:16481473
- MND2 (Mnd2p): involved in, NAS PMID:16481473
- SIS2 (phosphopantothenoylcysteine decarboxylase complex subunit SIS2): involved in, IGI with SIT4 PMID:10022927; IGI with PPZ1 PMID:10022927
- CDC23 (anaphase promoting complex subunit CDC23): involved in, NAS PMID:16481473
- HRT1 (SCF ubiquitin ligase complex subunit HRT1): involved in, NAS PMID:12150908
- CDC53 (cullin CDC53): involved in, NAS PMID:12150908
- CDC26 (anaphase promoting complex subunit CDC26): involved in, NAS PMID:16481473
- SMI1 (Smi1p): involved in, IGI with CLN3 PMID:11410349; IGI with CLN1 PMID:11410349; IGI with CLN2 PMID:11410349; IMP PMID:12823808

Complexes and other annotated entities (3):
- SCF-MET30 E3 ubiquitin ligase complex: involved in, NAS PMID:12150908
- Anaphase-Promoting Complex, CDC20 variant: involved in, NAS PMID:16481473
- Anaphase-Promoting core complex: involved in, NAS PMID:16481473

Further genes annotated to more specific terms (147):
PTC2, ESC2, NET1, SGS1, KEL1, AMN1, SLD3, DMA2, NBL1, SPC72, ISC1, CEP3, CCR4, TEM1, BUD14, MRE11, MCK1, SPO12, CDC42, DDC1, PSY4, BIM1, FAR11, CLB5, DBF4,
NUR1, ALK2, MMS4, BRE1, EXO1, CLN1, RAD6, BMH1, KIN4, PDS1, PTC3, SDA1, SWE1, DPB11, MSA1, BFA1, PPH3, RIO1, FIN1, CDH1, BUB2, BIR1, BFR1, NUD1, CLN3,
ARP1, CYS4, GIC1, GIC2, MAD1, DBF2, DBF20, XRN1, ZDS2, IGO2, ZDS1, IGO1, RAD53, UBC11, LTE1, CDC25, ASA1, GAC1, FKH1, GIN4, CLB2, CDC14, NUP53, MOB1, STE20,
FMP45, POL2, DOT1, SDS23, DMA1, MIH1, IPL1, RTT101, SLK19, FAR1, CDC24, HSL1, MAD2, SPC105, CLB1, DNA2, ULP2, BUB3, RAD24, WHI3, KCC4, YPI1, CLB6, HSL7, MRC1,
CTF19, RAD9, CDC28, MEC3, KEL2, IBD2, ECO1, BUD2, HOG1, MPS1, DCR2, MAD3, OPY2, IRC15, RTS1, CDC15, RIF1, CHL1, WHI5, RIE1, DIA2, PSE1, TPD3, CLA4, BEM2,
CDC55, ALK1, CDC7, DSL1, CLN2, CHL4, SGO1, GRR1, SLI15, BUB1, SLD2, ESP1, KAR9, PSY2, ELG1, CHK1, GID8, FKH2, DSF2, CTF3, SDS24, MUS81
